Organism: Sus scrofa
Source: Gene Ontology annotations
Aspect: biological process
Evidence codes: IBA biological aspect of ancestor; IDA direct assay; IEA electronic annotation; IMP mutant phenotype; ISS sequence or structural similarity

Genes annotated directly (8):
- B4GALT5 (beta-1,4-galactosyltransferase 5): involved in, ISS; IBA; IEA
- FUT1 (fucosyltransferase 1 (H blood group)): involved in, IEA; ISS
- NUS1 (NUS1 dehydrodolichyl diphosphate synthase subunit): involved in, IBA; IEA
- INS (insulin): involved in, IMP PMID:8069456
- DDOST (dolichyl-diphosphooligosaccharide--protein glycosyltransferase non-catalytic subunit): involved in, ISS
- FUT2 (fucosyltransferase 2): involved in, ISS
- GAL3ST2 (galactose-3-O-sulfotransferase 2): involved in, IDA PMID:15926885; IBA
- DAD1 (defender against cell death 1): involved in, ISS

Genes annotated directly: involved in, IEA (70):
B3GALT4, ST3GAL5, MGAT4B, SLC35G6, TNIP1, POMGNT1, FUT7, POFUT3, GCNT1, B3GALT2, B3GALT5, LOC100152566, ALG2, ST3GAL4, B4GALT6, ST6GALNAC3, RPN1, POFUT4, COG3, EXTL1, ST8SIA4, B4GAT1, EXT1, MGAT1, B4GALT2,
B3GNT8, ST3GAL3, ST6GAL1, EXTL3, A0A287AN73, LARGE1, FUT8, ST6GALNAC2, B3GALNT2, MGAT5, DPM3, B3GNT5, FUT9, ST8SIA6, B3GNT7, OSTC, LOC100513844, FUT4, ST8SIA1, B3GNT9, EXT2, B3GNT3, B3GNT2, B3GNT6, ST6GALNAC5,
B3GALNT1, NPC1, B4GALT3, ST6GAL2, STT3A, ST8SIA3, UGGT2, ST8SIA5, B4GALT7, ST6GALNAC6, ST8SIA2, UGGT1, B3GALT1, LOC397380, B3GNT4, CRPPA, MGAT5B, B3GALT6, STT3B, ST6GALNAC4

Genes annotated directly: involved in, IEA; IBA (4):
- ST3GAL1 (ST3 beta-galactoside alpha-2,3-sialyltransferase 1)
- ST3GAL2 (ST3 beta-galactoside alpha-2,3-sialyltransferase 2)
- ST3GAL6 (ST3 beta-galactoside alpha-2,3-sialyltransferase 6)
- ST6GALNAC1 (ST6 N-acetylgalactosaminide alpha-2,6-sialyltransferase 1)

Genes annotated directly: involved in, IBA (4):
C17H20orf173, ALG1, ALG3, GMPPB

Further genes annotated to more specific terms (140):
- A0A287AHT6
- A0A287AK90
- A0A4X1VS71
- A0A5G2R6L0
- A0A8W4F7H8
- A4GNT (alpha-1,4-N-acetylglucosaminyltransferase)
- ALG10 (ALG10 alpha-1,2-glucosyltransferase)
- ALG11 (ALG11 alpha-1,2-mannosyltransferase)
- ALG12 (ALG12 alpha-1,6-mannosyltransferase)
- ALG13 (ALG13 UDP-N-acetylglucosaminyltransferase subunit)
- ALG14 (ALG14 UDP-N-acetylglucosaminyltransferase subunit)
- ALG5 (ALG5 dolichyl-phosphate beta-glucosyltransferase)
- ALG6 (ALG6 alpha-1,3-glucosyltransferase)
- ALG8 (ALG8 alpha-1,3-glucosyltransferase)
- ALG9 (ALG9 alpha-1,2-mannosyltransferase)
- B3GAT1 (beta-1,3-glucuronyltransferase 1)
- B3GAT2 (beta-1,3-glucuronyltransferase 2)
- B3GAT3 (beta-1,3-glucuronyltransferase 3)
- B3GLCT (beta 3-glucosyltransferase)
- C1GALT1C1 (C1GALT1 specific chaperone 1)
- CANT1 (calcium activated nucleotidase 1)
- CHPF (chondroitin polymerizing factor)
- CHPF2 (chondroitin polymerizing factor 2)
- CHST1 (carbohydrate sulfotransferase 1)
- CHST10 (carbohydrate sulfotransferase 10)
- CHST11 (carbohydrate sulfotransferase 11)
- CHST12 (carbohydrate sulfotransferase 12)
- CHST13 (carbohydrate sulfotransferase 13)
- CHST3 (carbohydrate sulfotransferase 3)
- CHST7 (carbohydrate sulfotransferase 7)
- CHST8 (carbohydrate sulfotransferase 8)
- CHST9 (carbohydrate sulfotransferase 9)
- CHSY1 (chondroitin sulfate synthase 1)
- CHSY3 (chondroitin sulfate synthase 3)
- COLGALT1 (collagen beta(1-O)galactosyltransferase 1)
- CSGALNACT1 (chondroitin sulfate N-acetylgalactosaminyltransferase 1)
- CSGALNACT2 (chondroitin sulfate N-acetylgalactosaminyltransferase 2)
- DERL3 (derlin 3)
- DHDDS (dehydrodolichyl diphosphate synthase subunit)
- DOLPP1 (dolichyldiphosphatase 1)
- DPAGT1 (dolichyl-phosphate N-acetylglucosaminephosphotransferase 1)
- DPM1 (dolichyl-phosphate mannosyltransferase subunit 1, catalytic)
- DPM2 (dolichyl-phosphate mannosyltransferase subunit 2, regulatory)
- DPY19L1 (dpy-19 like C-mannosyltransferase 1)
- DSE (dermatan sulfate epimerase)
- ENGASE (endo-beta-N-acetylglucosaminidase)
- ENTPD6 (ectonucleoside triphosphate diphosphohydrolase 6)
- EOGT (EGF domain specific O-linked N-acetylglucosamine transferase)
- FAM20B (FAM20B glycosaminoglycan xylosylkinase)
- FKRP (fukutin related protein)
- FKTN (fukutin)
- FNTA (farnesyltransferase, CAAX box, subunit alpha)
- FUT2B (fucosyltransferase 2B)
- GALNT1 (polypeptide N-acetylgalactosaminyltransferase 1)
- GALNT10 (polypeptide N-acetylgalactosaminyltransferase 10)
- GALNT11 (polypeptide N-acetylgalactosaminyltransferase 11)
- GALNT12 (polypeptide N-acetylgalactosaminyltransferase 12)
- GALNT14 (polypeptide N-acetylgalactosaminyltransferase 14)
- GALNT15 (polypeptide N-acetylgalactosaminyltransferase 15)
- GALNT16 (polypeptide N-acetylgalactosaminyltransferase 16)
- GALNT17 (polypeptide N-acetylgalactosaminyltransferase 17)
- GALNT18 (polypeptide N-acetylgalactosaminyltransferase 18)
- GALNT2 (polypeptide N-acetylgalactosaminyltransferase 2)
- GALNT3 (polypeptide N-acetylgalactosaminyltransferase 3)
- GALNT4 (polypeptide N-acetylgalactosaminyltransferase 4)
- GALNT5 (polypeptide N-acetylgalactosaminyltransferase 5)
- GALNT6 (polypeptide N-acetylgalactosaminyltransferase 6)
- GALNT7 (polypeptide N-acetylgalactosaminyltransferase 7)
- GALNT8 (polypeptide N-acetylgalactosaminyltransferase 8)
- GALNT9 (polypeptide N-acetylgalactosaminyltransferase 9)
- GALNTL6 (polypeptide N-acetylgalactosaminyltransferase like 6)
- GANAB (glucosidase II alpha subunit)
- GANC (glucosidase alpha, neutral C)
- GLCE (glucuronic acid epimerase)
- GNPTAB (N-acetylglucosamine-1-phosphate transferase subunits alpha and beta)
- GORAB (golgin, RAB6 interacting)
- GXYLT1 (glucoside xylosyltransferase 1)
- GXYLT2 (glucoside xylosyltransferase 2)
- HS2ST1 (heparan sulfate 2-O-sulfotransferase 1)
- HS3ST1 (heparan sulfate-glucosamine 3-sulfotransferase 1)
- HS3ST2 (heparan sulfate-glucosamine 3-sulfotransferase 2)
- HS3ST3A1 (heparan sulfate-glucosamine 3-sulfotransferase 3A1)
- HS3ST3B1 (heparan sulfate-glucosamine 3-sulfotransferase 3B1)
- HS3ST4 (heparan sulfate-glucosamine 3-sulfotransferase 4)
- HS3ST5 (heparan sulfate-glucosamine 3-sulfotransferase 5)
- HS3ST6 (heparan sulfate-glucosamine 3-sulfotransferase 6)
- HS6ST1 (heparan sulfate 6-O-sulfotransferase 1)
- HS6ST3 (heparan sulfate 6-O-sulfotransferase 3)
- I3LC68
- KRTCAP2 (keratinocyte associated protein 2)
- LARGE2 (LARGE xylosyl- and glucuronyltransferase 2)
- LOC100517735
- LOC100522551
- LOC100525350 (polyprenal reductase)
- LOC100622121 (C1GALT1-specific chaperone 1-like)
- LOC102161156 (protein O-mannose kinase)
- LOC110256581 (protein O-linked-mannose beta-1,4-N-acetylglucosaminyltransferase 2)
- MAGT1 (magnesium transporter 1)
- MAN1C1 (mannosidase alpha class 1C member 1)
- MAN2A2 (mannosidase alpha class 2A member 2)
- MGAT2 (alpha-1,6-mannosyl-glycoprotein 2-beta-N-acetylglucosaminyltransferase)
- MGAT4A (alpha-1,3-mannosyl-glycoprotein 4-beta-N-acetylglucosaminyltransferase A)
- MGAT4C (MGAT4 family member C)
- MGAT4D (MGAT4 family member D)
- MOGS (mannosyl-oligosaccharide glucosidase)
- MPDU1 (mannose-P-dolichol utilization defect 1)
- NDST2 (N-deacetylase and N-sulfotransferase 2)
- NDST3 (N-deacetylase and N-sulfotransferase 3)
- NDST4 (N-deacetylase and N-sulfotransferase 4)
- OGT (O-linked N-acetylglucosamine (GlcNAc) transferase)
- OST4 (oligosaccharyltransferase complex subunit 4, non-catalytic)
- PGM3 (phosphoglucomutase 3)
- PMM1 (phosphomannomutase 1)
- POFUT1 (protein O-fucosyltransferase 1)
- POFUT2 (protein O-fucosyltransferase 2)
- POGLUT1 (protein O-glucosyltransferase 1)
- POGLUT2 (protein O-glucosyltransferase 2)
- POGLUT3 (protein O-glucosyltransferase 3)
- POMT1 (protein O-mannosyltransferase 1)
- POMT2 (protein O-mannosyltransferase 2)
- PRKCSH (PRKCSH beta subunit of glucosidase II)
- PXYLP1 (2-phosphoxylose phosphatase 1)
- RFT1 (RFT1 homolog)
- RPN2 (ribophorin II)
- RXYLT1 (ribitol xylosyltransferase 1)
- SLC10A7 (solute carrier family 10 member 7)
- SLC35B2 (solute carrier family 35 member B2)
- TET3 (tet methylcytosine dioxygenase 3)
- TMEM258 (transmembrane protein 258)
- TMEM260 (transmembrane protein 260)
- TMTC1 (transmembrane O-mannosyltransferase targeting cadherins 1)
- TMTC2 (transmembrane O-mannosyltransferase targeting cadherins 2)
- TMTC3 (transmembrane O-mannosyltransferase targeting cadherins 3)
- TMTC4 (transmembrane O-mannosyltransferase targeting cadherins 4)
- TUSC3 (tumor suppressor candidate 3)
- UBE2J1 (ubiquitin conjugating enzyme E2 J1)
- UGDH (UDP-glucose 6-dehydrogenase)
- XXYLT1 (xyloside xylosyltransferase 1)
- XYLT1 (xylosyltransferase 1)
- XYLT2 (xylosyltransferase 2)

GO term: glycoprotein biosynthetic process
The chemical reactions and pathways resulting in the formation of glycoproteins, a protein that contains covalently bound glycose (i.e. monosaccharide) residues; the glycose occurs most commonly as oligosaccharide or fairly small polysaccharide but occasionally as monosaccharide.
Identifier: GO:0009101
Synonyms: glycoprotein anabolism; glycoprotein biosynthesis; glycoprotein formation; glycoprotein synthesis
Parent terms: is a macromolecule biosynthetic process; is a glycoprotein metabolic process; is a carbohydrate derivative biosynthetic process
Child terms with annotated genes: protein N-linked glycosylation (71); N-glycan processing (14); protein O-linked glycosylation (104); protein C-linked glycosylation (1); proteoglycan biosynthetic process (49); protein post-translational transfer of dolichol-linked oligosaccharide (1); protein co-translational transfer of dolichol-linked oligosaccharide (2)
